Miyoshi muscular dystrophy 3
Homo sapiens, Rat Genome Database disease ontology annotations

A Miyoshi muscular dystrophy that has material basis in mutation in the ANO5 gene on chromosome 11p14.

Identifier: DOID:0070201
Synonyms: Miyoshi myopathy 3; MMD3
Parent terms: is a autosomal recessive disease; is a Miyoshi muscular dystrophy
Evidence codes: EXP inferred from experiment; IAGP association of genotype and phenotype

Genes annotated directly (3):
- TNNI3 (troponin I3, cardiac type): IAGP from ClinVar PMID:11735257
- LAMA4 (laminin subunit alpha 4): IAGP from ClinVar PMID:25326637
- ANO5 (anoctamin 5): EXP from CTD; IAGP from ClinVar; IAGP from OMIM; 10 more
